Organism: Homo sapiens
Source: Harmonizome dataset GeneSigDB Published Gene Signatures
Set type: PubMedID
Association: gene-PubMedID associations by PubMedID of publication reporting gene signature
Measurement: association by data aggregation

Genes (70):
- DIDO1 (death inducer-obliterator 1)
- PINK1 (PTEN induced kinase 1)
- PIBF1 (progesterone immunomodulatory binding factor 1)
- RALGAPA1 (Ral GTPase activating protein catalytic subunit alpha 1)
- KPNB1 (karyopherin subunit beta 1)
- TBCC (tubulin folding cofactor C)
- VEGFA (vascular endothelial growth factor A)
- RXYLT1 (ribitol xylosyltransferase 1)
- RBM4B (RNA binding motif protein 4B)
- PTDSS1 (phosphatidylserine synthase 1)
- ARSL (arylsulfatase L)
- GATA1 (GATA binding protein 1)
- IFRD1 (interferon related developmental regulator 1)
- CCL25 (C-C motif chemokine ligand 25)
- DCAF7 (DDB1 and CUL4 associated factor 7)
- UROS (uroporphyrinogen III synthase)
- FLT3LG (fms related receptor tyrosine kinase 3 ligand)
- RUBCN (rubicon autophagy regulator)
- ERP29 (endoplasmic reticulum protein 29)
- BCL7A (BAF chromatin remodeling complex subunit BCL7A)
- CHIT1 (chitinase 1)
- CASP1 (caspase 1)
- E2F1 (E2F transcription factor 1)
- CD1D (CD1d molecule)
- KIAA0513 (KIAA0513)
- DDX27 (DEAD-box helicase 27)
- NFIC (nuclear factor I C)
- CYP1B1 (cytochrome P450 family 1 subfamily B member 1)
- ITPR3 (inositol 1,4,5-trisphosphate receptor type 3)
- TRIAP1 (TP53 regulated inhibitor of apoptosis 1)
- KIAA0586 (KIAA0586)
- PIK3C2B (phosphatidylinositol-4-phosphate 3-kinase catalytic subunit type 2 beta)
- CFP (complement factor properdin)
- DUSP11 (dual specificity phosphatase 11)
- SRP72 (signal recognition particle 72)
- PIGA (phosphatidylinositol glycan anchor biosynthesis class A)
- EIF2S1 (eukaryotic translation initiation factor 2 subunit alpha)
- LRBA (LPS responsive beige-like anchor protein)
- LPIN2 (lipin 2)
- STAT4 (signal transducer and activator of transcription 4)
- ETV5 (ETS variant transcription factor 5)
- SYNJ1 (synaptojanin 1)
- SIN3B (SIN3 transcription regulator family member B)
- CHKB (choline kinase beta)
- CASP6 (caspase 6)
- PIM2 (Pim-2 proto-oncogene, serine/threonine kinase)
- SPINT1 (serine peptidase inhibitor, Kunitz type 1)
- HNRNPL (heterogeneous nuclear ribonucleoprotein L)
- E2F5 (E2F transcription factor 5)
- EEF1AKMT3 (EEF1A lysine methyltransferase 3)
- SPINT2 (serine peptidase inhibitor, Kunitz type 2)
- H2AC8 (H2A clustered histone 8)
- MTOR (mechanistic target of rapamycin kinase)
- PREP (prolyl endopeptidase)
- USF2 (upstream transcription factor 2, c-fos interacting)
- CPSF4 (cleavage and polyadenylation specific factor 4)
- COX11 (cytochrome c oxidase copper chaperone COX11)
- SPHAR
- GCN1 (GCN1 activator of EIF2AK4)
- GSTM1 (glutathione S-transferase mu 1)
- HIP1R (huntingtin interacting protein 1 related)
- RANBP9 (RAN binding protein 9)
- BUD23 (BUD23 rRNA methyltransferase and ribosome maturation factor)
- S100A5 (S100 calcium binding protein A5)
- BRD8 (bromodomain containing 8)
- BCS1L (BCS1 ubiquinol-cytochrome c reductase complex chaperone)
- CSNK1G2 (casein kinase 1 gamma 2)
- MAPK9 (mitogen-activated protein kinase 9)
- MTMR9 (myotubularin related protein 9)
- FYN (FYN proto-oncogene, Src family tyrosine kinase)

Gene list: 15543619-SuppTable2
Study: PMID:15543619
Link: http://genesigdb.org/genesigdb/signaturedetail.jsp?signatureId=15543619-SuppTable2
